establishment of planar polarity of embryonic epithelium
Homo sapiens, miEAA, miRPathDB GO Biological process mature

microRNAs (1):
- hsa-miR-630
